# dorsolateral IC periaqueductal gray

Organism: Mus musculus
Source: Enrichr library Allen Brain Atlas
Set type: genes expressed above or below the brain average in a brain structure
Resource: http://www.brain-map.org/

Up-regulated or higher (301):
Krt39, Disp1, Ms4a5, Slc12a5, Acrv1, Tcf7l2, Atxn1, Col11a1, Lgi3, C19ORF40, Dpep3, Plscr5, Wnt3, Gsto2, Susd2, Hsf4, ZNF398, Rgs17, Mthfs, Anapc13, Tmem132c, Bnc2, Pla2g4f, Kat8, Dnajc27,
Klhl1, Sema4d, Ifna4, Cdca5, Crygc, Atf7, Calcrl, En1, Irx1, Gpatch1, Gtpbp8, Zfhx3, Tsga10, Crebl2, Adgrf1, Wnt2, Sntn, Mill2, Ccdc17, Lilrb4a, Scarf2, Trim10, Dnmt3l, Cep192, Sp1,
Rnd1, ZNF226, Pdcl2, Pcdhb16, Ube2e1, Slc26a1, Gkap1, Mecom, Angpt4, Nek3, Fbxo3, Sema3b, Plcxd3, Lrrc61, Setx, Lin28b, Stx16, Zfp426, Pcdhga2, Zic5, Slc2a2, Otoa, ZNF688, Disp2, Kcnk5,
1700024G13Rik, Heatr5a, Ebi3, Khdrbs2, Pum1, Zfp503, Tfap2d, Trim7, Mzf1, Plk5, Fn3k, Dpy19l2, Zbtb7a, Spag5, Pou4f1, Rxrg, Nol7, Doc2a, Hoxa9, Rnh1, Krt16, Pcdh18, Rasgrf2, Rarres2, Acbd7,
Rbl2, Gabrg2, Aldh1l1, Specc1, Hs6st2, Mrpl3, Sfxn4, Cbln3, Mab21l1, Vwa5b2, Itpr3, Ibsp, Ppil6, Ltbp3, Fbxl8, Lmf1, Lypd6b, Kcnh8, Ddo, CYP2J2, Sema3f, Col16a1, Tmem212, Dgcr2, S100a13,
Sfrp4, Ttc21a, Tmem154, Wdr73, Ly6g6d, Rnase11, Cldn7, C8ORF76, Gkn2, Xrra1, Sema6a, Ttc16, Fam120c, Krt81, Uap1l1, Sdad1, Atp13a2, Tiparp, Tlcd2, Tmem39a, Gpatch2, Capza3, Map4k2, Sema4g, Arhgap5,
Zpbp, Nodal, Pla2g12a, Tulp3, Ccl28, Rxfp3, Cdh24, Ttll10, Hpf1, Klhl6, Gng13, Nrk, Ccl1, Hjurp, Mpl, Vldlr, Casp9, Dzip3, Rtkn2, Bpi, Poglut1, Tnfaip8, Rasef, Glra3, C10ORF82,
Tcfl5, MGC50722, Prdm16, Il33, Pcsk6, Pelo, Ttn, Nova1, Brd1, Col15a1, Cul4b, Aldh1a3, Cubn, Slc17a6, Il7r, Nup35, Neto2, Slc10a2, Pigh, Cgref1, Gxylt1, Ubqln2, Ppil4, Vamp1, Akap7,
Npm3, Mtus2, Foxf2, Lrrc3c, Batf, Gpc5, Cdc25c, Pawr, Vamp4, TRIM6-TRIM34, Ttf2, TAS2R4, Slc1a6, Il7, Paqr6, Ephb1, Epha8, Cyth3, Shroom2, Styxl2, Slc6a11, ZNF558, Slc8a3, Cachd1, Ccdc97,
Agr3, Nbas, Ahctf1, L3mbtl4, Ptprm, Pip5kl1, Mcub, Efhc1, Asgr2, Pdk3, Fibin, Ap1s2, Npas1, C4ORF46, Psmb9, Arrb2, Srpk3, Sncg, C19ORF66, Pcca, Plac8l1, ZNF358, Taf15, Trim21, Icmt,
Isl2, Sema7a, Agrn, Dand5, Peg3, Rwdd2a, Ceacam19, Cd83, Or10q1, Atxn7l1, Foxi3, Cygb, Plcxd2, Rgs9bp, Cartpt, Med12l, Lrrc23, Cdkl1, Asl, Tmem177, Nphs1, Corin, Npnt, Ikzf5, Trim66,
Lef1, Or56a4, Lingo4, Fam162b, Hmgcll1, Slc10a6, Tmem121, Miox, Hoxd9, Naxe, Fam3b, Vsig10l, Adh4, Cbfb, Vamp5, Marchf11, Trpv6, Mier1, Lrrc36, Lrrtm2, Ogfod1, Nr2f2, Plxna1, Gabpa, Rps8,
Ugt2a2

Down-regulated or lower (300):
Abhd5, Accs, ACSM2A, Adgra2, Adh7, Adi1, Amdhd2, Ap4m1, Appbp2, Arf6, Arhgap22, Arhgap24, Arhgap25, Armc7, Bnc1, Atp11b, Atp6v0a4, Avpi1, B3galnt1, B3gnt8, Bcl7c, Bcr, Bhlha15, Bik, C11ORF24,
C19ORF47, C1ORF35, C1ORF54, C1qtnf6, C1qtnf7, C2, C2ORF88, C3ORF70, C8ORF4, Camk1g, Carm1, Ccdc54, Cchcr1, Cd5, Ces4a, Chac2, Chchd5, Chchd6, Chtf18, Ciao3, Cinp, Cisd3, Cldn6, Cmpk1, Cmtm8,
Cntd1, Cog2, Col5a2, Comt, Coq4, Coro1a, Cox10, Creb1, Cstf2t, Ctsk, Cxcl10, Cybrd1, CYP3A5, CYP3A7, DAZ2, Dcxr, Ddah2, Ddit4l, Dhx30, Dhx40, Dnaja4, Dppa4, Dpyd, Dtna, Duoxa1,
Dync1li1, Eaf2, Ech1, Efhd1, Efl1, Egfl6, Egln2, Eif2s1, Eif3b, Eif6, Emcn, Ermap, Esm1, Exosc6, F2, F9, Fam53a, Fap, Farp2, Fbxo42, Fbxo8, Fezf1, Fgd2, Fgf3, Fgl1,
Fhl2, Fktn, FLJ22184, Fmo1, Gask1a, Gba2, Gbp4, Gbp7, Gcnt2, Gnao1, Gpn2, Grhl1, Gstk1, Gstm4, Gtf3c5, H2bc7, Habp2, Hinfp, Hormad1, Hrh1, Hsd17b1, Hsd17b12, Hsd17b6, Hsd3b7, Hspb3,
Ikzf3, Il18, Il1a, Il27ra, Il6ra, Inmt, Iqce, Islr, Izumo1, Jmjd8, Jund, Kera, Kmo, Kmt5c, Kng1, Krcc1, Krt7, L3mbtl3, Lancl2, Larp1, Lclat1, Lipf, Lmbrd1, Lmo7, Lpar3,
Lrrc14, Lrrc58, Lyl1, Lyrm2, Mageb16, Magt1, Gck, Matn1, Matn4, Mcee, Mchr1, Mgat4a, Mmp19, Mmp21, Mms22l, Mnd1, Morc1, Mpped2, Mrps12, Mstn, Mtr, Myh4, Myo1c, Nab1, Nat8,
Ncstn, Necap2, Nfu1, Nipsnap3a, Nmt2, Nop16, Nr2f1, Nsmce1, Nt5dc2, Ntsr1, Oma1, Otop3, Pafah2, Pan3, Pax8, Pcgf6, Pdzrn3, Pgd, Phf23, Phospho2, Pkn2, Pkp1, Pla2g15, Plbd1, Pnma3,
Pnpla1, Rbp4, Polr3e, Ppat, Ppfia2, Prmt6, Proz, Prr11, Prrx1, Prss23, Rab27a, Rab3b, Ramp3, Rars2, Rasgrp4, Rbm4b, Rbp3, Rc3h1, Retreg1, Rexo2, Rfc4, Rfesd, Rhebl1, Rilpl2, Rin2,
Rnaseh2b, Rnf167, Rnf2, Rnps1, Rpa3, Rpap2, Rpl18a, Rps6kl1, Rrp36, Sav1, Scara5, Sdcbp2, Sdk1, Sec16b, Sec31b, Seh1l, Serpinc1, Sh3kbp1, Sirt3, Sirt5, Slamf6, Slc30a4, Slc45a2, Slc46a3, Slc68a1,
Smoc2, Smyd4, Snx11, Socs6, Xdh, Spaca1, Spata2l, Stc1, Stk4, Sult1c2, Tada2a, Taf4b, Tgfbrap1, Thoc1, Thop1, Tmem114, Tmem185b, Tmem196, Tmem39b, Tmem79, Tmem9b, Tnfrsf19, Tomm6, Top3b, Tpp1,
Trh, Tssk3, Ttl, Twf2, Ube2f, Uevld, Ufsp1, UGT1A3, Uqcrq, Vill, Vps13c, Vps16, Vps37c, Vrk2, Vwa5b1, Yap1, Zbed3, Zc3h8, Zdhhc4, Zfp296, Zfp691, Zmat5, ZNF208, ZNF7, Zswim1
